Organism: Gallus gallus
Source: Gene Ontology annotations
Aspect: molecular function
Evidence codes: IBA biological aspect of ancestor; IEA electronic annotation

Genes annotated directly (3):
- VTG1 (vitellogenin 1): enables, IEA; IBA
- VTG2 (vitellogenin 2): enables, IEA; IBA
- VTG3 (vitellogenin 3): enables, IEA; IBA

Genes annotated directly: enables, IBA (8):
- ABCA3 (ATP binding cassette subfamily A member 3)
- ABCA5 (ATP binding cassette subfamily A member 5)
- ABCA9 (ATP binding cassette subfamily A member 9)
- ABCA8 (ATP binding cassette subfamily A member 8)
- ABCA2 (ATP binding cassette subfamily A member 2)
- ABCA13 (ATP binding cassette subfamily A member 13)
- GM2A (GM2 ganglioside activator)
- ABCA12 (ATP binding cassette subfamily A member 12)

Genes annotated directly: enables, IEA (10):
- ABCA1 (ATP binding cassette subfamily A member 1)
- ABCA4 (ATP binding cassette subfamily A member 4)
- ABCA7 (ATP binding cassette subfamily A member 7)
- APOA1 (apolipoprotein AI)
- APOB (apolipoprotein B)
- ATP8B1 (ATPase phospholipid transporting 8B1)
- MTTP (microsomal triglyceride transfer protein)
- MTTPL (microsomal triglyceride transfer protein-like)
- NPC1 (NPC intracellular cholesterol transporter 1)
- PITPNM2 (phosphatidylinositol transfer protein membrane associated 2)

Further genes annotated to more specific terms (93):
ABCB1 ABCB1LA ABCG1 ABCG5 ABCG8 ANO3 ANO4 ANO6 ANO9 APOA4 APOA5 ARV1 ATG2A ATG9A ATP10A ATP10B ATP10D ATP11A ATP11B ATP11C ATP8A1 ATP8A2 ATP8B2 ATP8B3 ATP8B4
ATP9A ATP9B C2CD2L CDC50A CERT1 CETP CIDEA CIDEC CLPTM1L CPTP ESYT1 FABP1 GLTP GRAMD1B GRAMD1C LOC107055991 LOC112532644 MFSD2A OSBP OSBPL10 OSBPL11 OSBPL2 OSBPL3 OSBPL5 OSBPL6
OSBPL7 OSBPL8 OSBPL9 PCTP PDZD8 PHETA1 PHETA2 PITPNA PITPNB PITPNC1 PITPNC1L PITPNM1 PITPNM3 PLEKHA8 PLEKHJ1 PLSCR1 PLSCR5 PLTP PRELID1 PRELID3A PRELID3B PTCH1 RFT1 SCP2 SERINC2
SERINC3 STAR STARD3 STARD3NL STARD5 TMEM41B TMEM63B TNFAIP8L3 TRIAP1 TTPA UHRF1BP1L VAT1 VDAC2 VMP1 VPS13A VPS13C VPS13D XKR8

GO term: lipid carrier activity
Directly binding to a specific lipid and delivering it either to an acceptor molecule or to a specific location.
Identifier: GO:0005319
Parent terms: is a molecular carrier activity
Child terms with annotated genes: lipid transfer activity (66); intramembrane lipid carrier activity (47); lipid chaperone activity (1)
